Organism: Homo sapiens
Source: Harmonizome dataset Allen Brain Atlas Prenatal Human Brain Tissue Gene Expression Profiles
Set type: tissue
Association: gene-tissue associations by differential expression of gene across tissues
Measurement: gene expression by microarray

High expression (1000):
SIGLEC12, TBC1D3P5, H1-8, TRIM60, ACSM2A, OR2D3, OR52W1, LOC727983, NOM1, C4orf50, LGALS9, C2CD4D, NFASC, LOC286359, OVCH1, RTP5, EML6, USP26, MYL9, TTTY6B, SPATA25, KRTAP4-4, HNRNPA1P35, HNRNPA1P33, CLSPN,
GIPC3, DPY19L1, HNRNPA1P12, PRKCSH, IL19, ST13P4, HNRNPA1P60, PRSS56, PROM2, LOC342541, PRKX, HNRNPA1L2, OPN1LW, FRG2C, DEFB132, ZBTB20-AS1, PLAGL2, DEDD, SCARA3, NUP210L, RETREG3, ARSH, UBXN7, UTP11, EIF3G,
GPR137, LINC01233, LINC00239, C4BPA, LOC441722, NME4, BIN3-IT1, OR2D2, ST13P18, RAB4A, KBTBD2, KPLCE, C7orf33, B3GNT6, RAB40AL, NDST1, XPO7, PRR11, LOC131055, HYI, ACCSL, SERPINA3, ERP29, ACTBL2, CAMP,
PEAR1, EIF2S3, HMGB3P6, ST13P2, RPS4Y1, PLEKHG5, GPR146, ELAPOR1, PRKY, MEP1A, SH3BP1, TBL3, TAF8, HMGA2, DNAJA3, ZP2, C8orf82, KRTAP15-1, IP6K2, POTEI, HCAR2, SNRPA, GEMIN7, PHF21B, GLRX5,
PHOSPHO1, LOC284837, XYLB, RASGEF1B, EDN2, HMGB3P1, LOC729313, PI4KAP2, KRT85, EDF1, BTF3P11, SNRNP27, SHB, LOC727803, RASD1, SETP10, HMGB3P24, SORD, EIF3B, GNAI2, GABRP, PNN, KCNN1, LVRN, CSNK2B,
LOC389842, PFN1, SLC9A3, DVL3, GAR1, MST1R, LOC440292, FFAR3, OARD1, PDGFRB, CHMP3, SYCE2, NRM, NXN, OR51T1, OR5D14, HMGB3P27, ST13P1, VSX1, MAGEB16, RER1, PHF20L1, GMCL1, SLC16A1, LMO7DN,
SLC35D1, UNC5A, ZNF274, MAF1, TSPAN31, ESR2, RUSC1-AS1, TCP11L1, CZIB, PCDHGB4, PAK1, PSMB2, FKBP8, LOC728100, EIF3IP1, ZSCAN29, LOC81691, EXT1, CSF2RB, TXLNA, CRNN, LOC100129917, PPIAP26, PIGS, SDHC,
SNX20, RXRA, MYO1G, OR2L8, PLA2G4F, RCOR2, AMHR2, AMOTL1, LDLRAP1, DMAC2, KRTAP21-2, PPP4C, OOEP, FOXN3, AQP4-AS1, FEN1, SERPINB7, OTOS, POTEM, GABARAP, CTBP2P4, CPNE1, WDR5, SLCO1B7, SERPING1,
SNRNP70, RAB9A, GKN2, IL17RC, EPM2A, CASQ2, ALG8, WDR62, PROX2, HNRNPAB, LCE1A, UBE2S, TRMT112P6, SRSF9, CLDN2, SAT1, TMEM177, WDFY3, NSMCE1, ATG10, LOC401242, CA12, JPH1, GLIDR, OR10H3,
SPMAP2, PUS7, EIF3F, TXNRD1, CHRAC1, CRYGA, LINC00602, KCNH1, GALR3, SPTA1, HMGB3, NFKB2, IGF2BP1, JMJD6, HNRNPA1, ATP6V0A4, PRSS21, SLC7A1, SERINC2, FAM110C, ZNF782, A2ML1, ARHGAP11A, PLAGL1, ILF2,
FUS, LUC7L2, KRTAP10-9, NINL, PSMC3IP, CAMKK1, LOC100130331, CRTAP, ANP32AP1, ABHD16A, VHRT, SNRPCP2, TOP1MT, ANKRD20A7P, WDR83OS, CXCR2P1, GAL3ST2, HAUS6, DOCK2, OR2T2, C1GALT1C1, CCDC190, CCNJ, KBTBD13, ADSL,
SAP18, PMF1, PRDX1, NOP14, BACC1, ATPAF1, DNAJC9, UBE2I, STOM, EPB41L5, CD300C, FKBP4, SMOX, ARHGAP19, MINDY1, XPOT, SKIDA1, ACTB, RPL3L, DET1, CHST3, SOX11, GPR15, CD59, CAPN9,
LOC401127, ZNF76, OSMR, RPS6KB2, CALCOCO1, TMEM132D, RMI2, C1orf50, KMT5A, SLC4A2, MRPL9, MAPKAPK3, PENK, FN3KRP, PPY2P, PCBP2, FAM47B, SAP30L, ZNF695, ESYT1, NSRP1, POTEKP, DCTN5, GPR108, CERK,
MAPKAPK2, MRPL53, TMEM131, HDAC8, C15orf61, LARP1BP1, CUX1, TMCO4, HMSD, VPS4B, GPS2, POLD2, FAM221B, LMNB1, ZNF671, LOC100129492, FNDC8, ZNF528, MRC2, ARHGAP11B, ING5, HSD17B11, LMNB2, NPM1P39, DYNAP,
CLDND2, MOCOS, LOC391334, APRG1, PPP4R3A, KRTAP1-3, RACK1, TUBGCP4, FGFR3, PRKAG1, PRRC2B, GP1BA, INPP5B, ANP32B, LOC493754, KXD1, KRTAP12-4, B3GAT2, ATAD2, SPR, RIPOR3, FBN2, PPIE, FBL, TIMM44,
TMEM236, SSRP1, UBALD2, KRABD1, SHKBP1, CFLAR, OXTR, STAM, OR1C1, PRR23A, CEP85, GRWD1, PPP1CA, SLAMF9, GTF2I, ARID3B, SSX2B, CX3CR1, SLC20A1, KRTAP5-11, RNF20, AMOTL2, INS, SMC1A, CTBP2P5,
STX10, HNRNPKP3, STIL, OR2AK2, M6PR, PLAUR, SEPTIN9, CXorf38, MYBL2, AKAP8, NUDT5, RNASEH2A, HNRNPM, MS4A1, MLST8, RAVER1, PARPBP, KRTAP5-3, CTCFL, WDR6, CBX4, RHPN1-AS1, MDN1, NFKBIB, PPIL2,
HYMAI, AKT1, SAPCD2, DDX39B, NOD1, OR8A1, ARHGEF2, LOC643085, STAB2, TNS4, LINC01530, HES6, ILKAP, HCG22, ANP32BP1, TNRC6B, TFCP2L1, PRR13, KRTAP10-5, RFFL, SMARCE1, SLC6A10P, CD300LB, KPNA2, TRIP13,
GXYLT1, IQCF2, UBL7, SLAMF8, HNRNPH3, RBM33, PCDHGB1, DAAM2, NEDD8, SPATA24, TKFC, CYGB, NACA, U2AF1, ARPC1A, LCA5, SMIM19, IVD, TADA2A, KRTAP19-7, KIF14, ITGB1BP1, GP6, TRIP10, MYEF2,
MRPL33, RALY, TRGV5, SPDL1, MRPL50, ECHDC2, CPSF3, UCP2, PLA2G3, GTF3C1, SNRPC, PGPEP1, NACA2, PCDHGB2, TNFRSF11A, CNN2, ACTG1P4, CCDC88C, AURKA, MCRS1, HELZ2, TUBGCP3, SEMA3B, HHLA1, COMMD4,
POGLUT3, HDAC3, SMIM1, SLCO5A1, CPA3, RGS20, KCTD6, DUSP14, SPMAP1, CENPV, RBL1, STOML2, CCND2, ERCC6L2-AS1, VTN, TEDC2, DKC1, SEMA7A, SNF8, RAB37, ZNF702P, SKA2, EIF3I, TTTY7, OR8H1,
TAAR2, TCAIM, KLHL28, BRWD3, SLCO1C1, CDCA2, LOC401805, AFDN, E2F2, MATN1, LEMD2, PODN, HNRNPK, OC90, LOC100131294, PRR13P3, MRPS17, ZNF207, CHAF1A, QARS, TOP3B, CDCA3, FBXO5, ANTXR2, TOMM20P4,
URM1, NASP, CALHM3, PHC2, DHX32, ENPP6, ADPGK, INO80C, MUC1, BAX, HJV, XRCC1, NUTF2, CD101, HOXA-AS2, KIF22, E2F1, ALPI, ELAVL1, OR2A1, SLC30A2, RPL3P2, CERS5, MPDU1, CDCA8,
CAPZB, HOMER3, HOPX, GNRHR2, AAAS, PAG1, HMGN5, PAF1, PGGT1B, PM20D1, FOXE3, CENPW, LOC643441, RANBP1, CDC25B, GPT, DDAH2, CDK5RAP3, DCP1B, EIF1P3, MRGBP, SUV39H1, ESD, P4HB, YBX1,
IGSF9, FOXD2-AS1, CERS4, CATIP, WRAP73, DISP3, RPS26, OGFOD2, VENTXP1, FGFRL1, TMEM116, CTBP1-DT, MGC72080, RSL1D1, SLC25A24, NLGN4Y, TMEM131L, LGALS3, GSE1, PSMD11, BLOC1S1, NANOGP1, NCAPG2, ABCB11, DPF2,
LOC100129478, DHRSX, WHRN, UBE2NL, NELFCD, UBE2G2, F3, SEMA3G, ARAF, PPT2, TAPT1-AS1, IREB2, ZBED5, UQCRC1, GPT2, ZNF485, APH1A, DEFB115, GEM, RAB27A, ARHGEF39, THBS1, RXFP4, RHOXF2B, TOE1,
UNC50, FYN, TCF15, MNX1, POLA2, ZNF426, OR4M1, UBAC2, PRPF19, THSD4, USP49, GUCD1, CDC42EP3, MRPL42, SLCO4C1, LSM4, TNFSF14, HNRNPA2B1, PRND, ETV3, SNRPB, HM13, LIN52, KRTAP4-5, DCLK3,
NEK9, RHOXF2, UBIAD1, ELOVL1, PYCR1, OXLD1, RAB12, IMPDH2, ANP32E, AURKB, SCNN1B, NEK2, UXT, IKZF5, MRPL23, BRI3, DIRC1, CTDSP2, NOG, BRD1, SEPHS1P4, BPIFA1, EXOSC2, KRT3, MTG1,
ACSBG1, RPL30, OR2A4, OR1D5, PCDHGA5, FTSJ3, CYP27C1, RIC1, ZSCAN25, NIPA2, KNSTRN, HNRNPD, ISLR2, PPIH, TRIP12, RAB13, C1orf94, TANK, HOXC12, DUBR, VCPIP1, ZNF577, USP3, HAUS4, LRTM2,
ATN1, MPEG1, COL9A2, ESPL1, PIGU, ERP27, PCGF2, ITGB5, CNR1, EMX2, CLDN19, JRK, STK38, ALG2, TMEM68, CALCA, IGDCC3, FUT8, POLR2J, BSDC1, HNRNPA3P1, DDX39A, LIX1L, MIX23, SRSF2,
LOC399815, EDEM1, SGCB, OR51I2, METTL15, SKA1, FXR1, POLG, SNRPA1, AHCTF1, YWHAE, FOXRED1, CCNB1IP1, CELA2A, SET, AGXT2, FBLN1, PRPF18, TPX2, FABP5P3, DYNLT2, C1QL1, PSME1, MBOAT7, SUPT20H,
FST, CKAP2, FBXL8, UNC5D, MCM3, UHRF1, FLJ38576, PRPF38A, PPBP, ZNF286A, LSM14B, DNAAF2, FOXN2, THPO, CELSR1, SLC35B2, DMP1, UBE2T, FBXO10, LDB1, ADAM7, NAGS, SETD7, EZR, ALDH1A2,
PGGHG, CHRNB4, ACSS2, BRK1, ALYREF, PIMREG, HADHA, CA5B, ST13, CLEC1B, ZFAND3, IGFLR1, CHRDL1, KCNN3, IL10RB-DT, HMCES, SORBS2, LOC148709, PPARD, EME1, TFRC, SNHG5, XRCC2, TCF3, PHGR1,
IFNL3, REC8, GSTM5, TREH, ZCCHC4, LRRC37A17P, NEIL3, TPGS2, C1orf56, CCL19, OR2T8, OXER1, TFDP2, MIR924HG, ETV5, LRRC31, RTN4RL2, SNRPE, POLR3C, SRRT, PLAT, CORO1C, SLC25A1, TMUB1, FIRRE,
STAT3, FAM53A, NIPSNAP2, PGAP3, RSBN1, NOPCHAP1, APCDD1, MIER1, SDHCP2, PEF1, SACK1D, UBXN2A, SMARCB1, NBPF11, FBXO17, TIMP1, NELFE, APOL4, CSF3R, CHTOP, NRAS, MTARC1, SHANK2-AS3, MTA2, LINC02908,
PLEKHG6, CENPH, CATSPERB, DDX55, DESI2, DHTKD1, PEX10, SNX12, ATG2B, SUGCT, LOC390282, BCCIP, WDHD1, GINS3, SMPD4, TMED2, FBXO32, ITPRIP, UCKL1, OTUD7B, DHX9, MUC5AC, OR7G3, AZU1, CCNE2,
GALM, SMIM7, GM2A, VSIG10, RPRD2, FREY1, MOGAT2, EVI5L, UTRN, FGFBP2, TIMM8A, ABCC6, CDC25A, RBM12, SLC25A38, ORC2, HMG20B, ESX1, MAGOHB, AFF4, SWSAP1, CD1C, WDFY3-AS2, ELP5, ORC1,
FLJ12825, DNAJC4, ZDHHC19, RBM17, MBD2, TEX101, RECQL4, ROBO2, SPI1, C16orf95, CSTF2, PHIP, FLJ36848, GUCA2B, RAD51, SPC24, CHAF1B, BRD9, SREBF2, NT5DC2, C6orf62, IGF2BP3, NACA4P, NUDT13, HSD17B8,
UPP2, ACER1, RPP25L, NPAT, GRHPR, FRG1BP, ZDHHC15, CHD4, LOC644563, GGCT, SETD5, PKMYT1, SLC11A1, BCL2L13, TRA2B, FAM111A, DENND6A, PCBP4, BAZ1A, USP41P, SP3, YIPF2, UBXN4, PHOX2B, RNF115,
SLC9A3-OT1, LOC100129484, FDCSP, NSUN5, GTF3C6, RAB8B, ACP1, RFC2, RRM2, KRTAP9-4, CENPI, MCM7, TMEM79, ERMAP, CHEK1, PLCB3, BCL2L15, FGFBP3, MOB1A, CDK11A, NEUROG1, DDIAS, NRG1, TEAD2, PTPN1

Low expression (587):
GLT8D2 EML5 GPLD1 PCSK5 BAIAP3 CETN4P SYTL2 OR10A5 CFAP184 CCDC30 PRRG2 BEX3 HECTD3 SAMD5 CLDN4 NAA80 LGALS7B MST1P2 ASTN2 CACHD1 PPP1R3E ARL6 WDR17 TAX1BP1 CA8
HOATZ B3GALT5-AS1 CLDN12 CDX4 AMPH ZNF473CR DST TPPP3 ADIPOQ KLC3 ANO9 MTMR4 UBE2A MXD1 TOGARAM2 TMEM63B P2RY10 DYSF MTHFD1L CCR10 SLC27A3 EPHA1 HK1 LYST SAXO2
CEP126 ARL6IP5 PRDM9 SLC2A11 LOC400590 RUNDC1 BMP2 ABLIM1 PDIA2 TMEM229A SLC22A15 BRF1 DPRX TNFAIP3 HACD1 ZNF789 BBS12 SULT1A4 PDSS2 LOC338667 PPM1N CHSY3 PXK PFKFB2 VAMP1
ENO4 PLXNA1 TFE3 EPS15 LRATD1 EXOC3-AS1 CDC42BPA GPR155 CLDN22 LOC100288315 NEBL CNTN6 STOML3 CSF1 DNAJB13 SOD2 PRKAB2 ADGB SHLD2 OR2T27 CSTL1 ATG16L2 MCRIP2 CCDC170 LAMB3
ZFP2 PDXK LCE5A FAM153A TMEM117 HCRTR2 ALPP FMOD SULT1A1 CFAP43 HRCT1 CALM2 PLCD3 FSIP1 LRRC8D ZNF343 TMEM64 HLA-DRB1 DNAJC3-DT PAXIP1-DT HAGHL ALDH3A1 ATG9B NEIL1 CIMAP3
SAA2 CFAP69 AOPEP PCDHGC5 C22orf42 TGFB2 IFITM10 ABCA17P SULT1A2 CFAP53 NAXD MESP1 LZTR1 EPS8L2 TANC2 HSDL2-AS1 HSPA9 TRIM52 MEGF11 SLC46A1 FBXL17 PIP4P2 CCT4 DBIL5P TCEAL1
SLC25A27 COX18 HECW2 RBMS1 TCF7 NORAD ARFGAP1 GASK1A PPARGC1A C11orf52 KIF9 GREB1 SH3GLB1 COXFA4 ORM2 RPLP2 PCNX3 HSD17B2 ATXN1 NAALAD2 ACR FHOD1 LOC100129852 GAL SYNM
DNAJB2 WTIP MESTIT1 CHMP2B CDH7 ADAMDEC1 PRLHR NLGN3 KCTD8 CHADL TSPOAP1 TAS2R7 RASAL2 HEPACAM2 GALNTL6 MGC15885 DPY19L2P4 COLCA1 HCFC2 FAM229B SNX31 LRRN3 ALKAL1 IGSF22 B4GALT6
PEDS1 POLR1F VAPA SIRPB2 UBE2Z LGI2 NAV2 FLNC COLGALT2 DNAH6 FAM47C PPIG SAMD11 TRAM1L1 GALNT1 ADCY8 UNC5C LOC100126784 BOK DNASE1L1 STAU2 FBXO2 OR51G2 CTF1 CCDC32
TBC1D4 SPATA32 FAM169A TUBB1 PTK2B CPT1B FAM90A1 ZNF542P BBC3 MBLAC2 ZG16 SIPA1L3 TTC7A PKIA GNS FGF14 RASSF5 AKAP11 PRICKLE2 NALCN B3GALNT1 ARLN GNE CXCR5 SYNPO2
NAP1L6P POMGNT2 LDB2 PIP4K2B AKAP6 BLTP1 IL1RAPL1 CACYBP USP32P2 DGKQ ZNF540 CC2D1A SMIM11 CDKL2 GJA9 IGSF5 OR5A1 C10orf95 DIS3L DNAI7 MDGA2 HLA-DRB5 DRC2 NME3 MICU3
LCTL RGS11 XK TMEM191A MRPL42P5 OR2W5 MBNL2 OSTM1 SHOX2 SPATA4 LYRM7 AGBL4 RALGPS2 CRYBG2 SLC22A3 CDKL1 FAM13C SCARB1 DCD IL1RAP PNPLA8 UST TRIM2 TRAPPC9 CPLANE1
AOC2 CYP26B1 LOC100130171 CRYM KAAG1 FTO NLRP8 HSPA12A SPDEF SIKE1 NKX1-2 CLIC3 SANBR LMBRD2 EFNB3 USP51 FUT1 ANKRD30BP2 PNMA8B FLT3 CFAP97 CRIP3 ABTB3 TRPV4 KDM4C
TNNI1 OR51M1 LOC155060 ACAP1 LOC100131170 TMEM170B HTR1E PLD6 PGR FAM110B LOC100133920 KRT76 MARCHF3 SLC25A36 C2 EBAG9 FHAD1 OCRL USP17L25 SLC46A2 PTX4 DRICH1 CNNM2 SCGB1A1 RFLNB
ZBTB22 JADE2 SLC24A2 RET FAM153B ZNF470 RNF32 SLC3A1 CEP19 DUX4L15 NMBR PIERCE1 AMFR ATXN10 UNC13C LOC145837 HSBP1L1 TMEM74B MCHR2 CRY2 ARHGAP27P1 ZBTB38 TENM3 FAM8A1 NPNT
ADAMTS16 DISP1 ARHGEF4 NFS1 SNX21 C3orf80 FBXO48 LGI4 GPR153 PSMG4 RPL9 DNM1P35 ANKMY2 CCDC184 CXCL5 TEKT1 PARP8 CACNA1G AMPD2 OR8S1 CDX1 CLTCL1 SLC25A30 GOLM2 PCDHGB3
TBC1D10A ITIH3 OR5K4 CBX3P2 RPS6KA4 ANKRD23 TAB3 GK5 PROCA1 RPS25 LMLN CPO PPP2CB FURIN DNAJC16 CPPED1 LINC01011 NECTIN3 SLC35F1 DPP8 SOWAHA NMUR2 CCDC160 FGF23 LOC100286946
BMAL1 LOC100129935 SYDE2 ZBTB24 PDK1 PPP2R2C AMD1 ANKDD1A NBAS FAM43B GTF2A1 COL15A1 PRKACA DEPTOR PRB4 ZNF770 CHP1 C10orf67 DGKI EEF1A1P24 CYB5D2 PMCHL2 ITM2B RCVRN NCR3
ZNF77 PPARG PRSS3 DEFB130A PAX3 SHROOM1 DYDC1 ABCC10 EPPK1 RYR3 DNAH5 CEMP1 EVX2 SBSN KRT13 PCDH7 CATSPERZ LKAAEAR1 PLA2G12A CNTNAP3P2 CLEC7A NUDT18 LAGE3P1 ASNSD1 PCDHGB6
NAA30 RAB6D NTRK2 NRG3 L3MBTL1 COX7A2 LRP2 LRRC37A3 AGXT UBN2 HLA-DRB4 FAM90A12 NUDT6 MYO16 ROPN1L MST1 EEF1A1 TMEM132E SIGLEC5 MYO5A MPC2 PPP6R1 ARL3 PRORSD1P CPNE8
KCNC4 CCDC85A PRSS54 CCDC62 SCML4 DUSP28 EVA1A CXCL3 FAM135B RAB33B HLA-DQB1 CYP17A1 CLEC2L EIF4ENIF1 ADAMTSL4-AS1 ANKRD52 GSTM3 WWC2 NEK10 MSL1 POTEE MYH15 GLYATL1P4 CYLC1 PPP1R1B
MAP2K4 TNFRSF13C UBP1 ACP5 USP27X L1CAM NCOA7 MSTN HMGCS2 RAB10 TMEM191C DNAJB8 DPYSL2 LOC644852 YWHAG DMXL1 TMED6 ZNF398 ECE2 CHRM5 PEBP4 KLHL4 LRRC4B ARHGAP29 SLC5A12
EBF2 PPFIBP1 NDFIP2 LONRF2 LGI1 EMC1 RBKS PHLPP2 SELENOM LOC401913 FSIP2 KIRREL3 SNAI1 RABGAP1L OLIG3 EEF1A1P9 TMEM232 FAM216A HMGXB3 DRC11 SAMD12 PAPPA ARFGAP2 SULF2 C7
PRSS1 VWDE XIAP NINJ2 SLITRK1 STX12 PEX5L CCDC198 NRXN1 SMARCA2 ZNF280B ZNF556

Gene set: outer SZ in medial temporal-occipital cortex
